# Labetalol hydrochloride

Organism: Homo sapiens
Source: DSigDB
Evidence: approved drug, ChEMBL activity

Targets (1):
- HSD17B10 (hydroxysteroid 17-beta dehydrogenase 10): Potency 25118.9 nM
